# Rfx4 (regulatory factor X, 4 (influences HLA class II expression))

Organism: Mus musculus
Source: TFLink, small- and large-scale evidence

Targets (1):
Msi1
